microRNA set: ANKRD18A
Species: Homo sapiens
Database: miEAA, NPInter mature

microRNAs (19):
hsa-miR-138-2-3p hsa-miR-139-3p hsa-miR-212-5p hsa-miR-224-5p hsa-miR-25-3p hsa-miR-28-3p hsa-miR-299-3p hsa-miR-3184-3p hsa-miR-320b hsa-miR-320c hsa-miR-320d hsa-miR-338-3p hsa-miR-370-3p hsa-miR-376c-3p hsa-miR-384 hsa-miR-423-5p hsa-miR-4429 hsa-miR-668-3p hsa-miR-6893-3p
